Organism: Homo sapiens
Source: Harmonizome dataset Pathway Commons Protein-Protein Interactions
Set type: interacting protein
Association: protein-protein associations from low-throughput or high-throughput protein-protein interaction data
Measurement: association by data aggregation

Genes (8):
- B2M (beta-2-microglobulin)
- CD1B (CD1b molecule)
- CD1C (CD1c molecule)
- CD8A (CD8 subunit alpha)
- DGAT1 (diacylglycerol O-acyltransferase 1)
- KCTD5 (potassium channel tetramerization domain containing 5)
- UBTD1 (ubiquitin domain containing 1)
- VWA5A (von Willebrand factor A domain containing 5A)

Gene set: CD1A
CD1a molecule. This gene encodes a member of the CD1 family of transmembrane glycoproteins, which are structurally related to the major histocompatibility complex (MHC) proteins and form heterodimers with beta-2-microglobulin. The CD1 proteins mediate the presentation of primarily lipid and glycolipid antigens of self or microbial origin to T cells. The human genome contains five CD1 family genes organized in a cluster on chromosome 1. The CD1 family members are thought to differ in their cellular localization and specificity for particular lipid ligands. The protein encoded by this gene localizes to the plasma membrane and to recycling vesicles of the early endocytic system. Alternatively spliced transcript variants have been observed, but their biological validity has not been determined. [provided by RefSeq, Jul 2008] (NCBI Entrez Gene Database, 909)
Link: http://www.ncbi.nlm.nih.gov/gene/909
